Transcription factor: NKX3-2 (NK3 homeobox 2)
Species: Homo sapiens
Database: ChEA3 tissue library, pancreas
Content: genes co-expressed with the factor in samples of this tissue

Co-expressed genes (300):
EPYC SYDE1 CAVIN1 RAB3IL1 ENTREP3 MARVELD1 NFIX TPM2 TGFB1I1 COLGALT1 MXRA8 SCARF2 COL8A2 NLRX1 PLOD1 CILP2 ANKRD13B DLX4 AEBP1 NDE1 HPCAL1 KCNQ4 B4GALT2 LMNB2 DAZAP1
CDC25B PPM1F PODNL1 MYO1C PALM PRRX2 NKD2 ADGRB2 PYGB LRRC15 MMP17 DNAAF5 GALNS PLIN3 CORO6 ICAM5 TBCD COL10A1 HOMER3 TRERF1 ADGRE5 PTPN14 GLI1 TYSND1 PIAS3
TSPAN4 TRIM65 C1QL4 PLEKHF1 ARL4C IMPDH1 FBLN2 CCDC102A CRAT TFAP2A SH3RF3 ALDH4A1 SIX1 NT5E EPOP FOXK2 PRICKLE3 C11orf68 SACK1D SHC1 CARM1 KCTD17 EMD SPACDR SIX5
FASTKD4 CDCA7 TTK MAP2K2 OTX1 ANLN CNTNAP1 KANK2 NACC1 ANTXR1 GAS1 POGLUT3 BUB1 GPSM2 CTB-50L17.10 MCM7 FNDC1 GABRD USP21 DHFR DFFA CASTOR1 QPCTL RARG PRX
ITGB5 RP11-496I2.5 RUMY1 CYB5B HMG20B ECT2 OSBPL5 SNAPC2 CSPG5 DNASE1L1 CD109 PTPA SKI MTCL2 FDXR HMMR KIF11 RUMY4 MMP11 KCNIP3 DUXAP8 PTDSS2 KIF2C MYBBP1A EHD2
SCARB1 MEN1 PFAS BOK HCN2 PARP3 NCAPD2 AC093724.2 KIF7 UHRF1 PRRT4 UBQLN4 PXN TCOF1 ERCC2 MMP23B OSR2 PYCR1 MRGBP ABC13-48559800H2.1 PPRC1 DTL SBK3 CNTROB NAB2
DUSP5P1 DLX1 GINS1 XYLT2 PPP2R5D LOXL1 KREMEN2 SPRY4 LRWD1 NCAPD3 CMTM3 HASPIN HRH1 ADAM11 PNPLA6 SNTB2 RUMY2 PHLDA1 HFE DHX37 ACOT7 YIF1B RRAS FBF1 OPRL1
KIFC1 PALD1 PEX14 DEPDC1 AP2A1 ERCC6L BUB1B COMP DKKL1 MUS81 EVI5L ISL2 MATN3 DVL1 MYC FHL3 HIP1 LRRC3 C10orf55 SEMA6B HJURP PEX10 ANKRD27 WNT2 HOXB7
WDR81 KLF16 SHCBP1 ADISSP PRR11 ST3GAL4 C1QTNF6 DBF4B RUVBL2 TRIP10 PKN3 PCOLCE RACGAP1 HOXB8 SLC35F2 FAM53A LMNB1 THOP1 ABCD1 CHEK1 SMC4 NDC1 ELK1 IGFL2 FOXD2
RCCD1 AKT1S1 SIX4 PLBD1 FKBP10 SLC19A1 ARHGAP11A TAF6 HK2P1 BCAN ASPM TOMM40 PPP1R9B RUMY3 AXL SFRP2 DLGAP5 CENPI KIF22 NCAPG MSRB3 NOC2L LMNA HDGF IRAK1
CDK1 RGS9BP KIF14 WDR62 VIM COL6A4P1 ISOC2 GGN ZC3H18 ZIC2 IGF2BP2 RCC1L PLK4 BCORL1 CCNA2 MCIDAS KNL1 SLC5A3 KHSRP SIGMAR1 SEPTIN9 ATP8B3 ZIC5 NPAS2 SRF
TOP2A ASIC1 MMP2 SAMD1 CDAN1 RP11-761N21.2 SCNN1D CNN2P9 CAD LBX2 ISLR PRAME CYTH3 CDC25A NXN CCN1 CERCAM KLHL4 MELK GJC1 SGO2 CKAP2L KIF23 SPAG5 SLC20A1
